# regulation of plasma membrane sterol distribution

Organism: Drosophila melanogaster
Source: Gene Ontology annotations
Aspect: biological process
Evidence codes: IEA electronic annotation

Any process that modulates the proportions or spatial arrangement of sterols in the plasma membrane.

Genes annotated directly (1):
- Arv1 (ACAT-related protein required for viability 1): involved in, IEA

Identifier: GO:0097036
Parent terms: is a plasma membrane organization; is a regulation of membrane lipid distribution
